GTEx eQTL 2025
Organism: Homo sapiens
Source: Harmonizome
Significance values for all gene-SNP pairs testing likelihood that SNP affects gene expression

## chr7_1507422_C_T_b38
SNP on Chromosome 7 (Genotype Tissue Expression, rs67490389)
Genes: INTS1

## chr7_65019787_G_C_b38
SNP on Chromosome 7 (Genotype Tissue Expression, rs10949959)
Genes: ERV3-1

## chr7_24622609_CAT_C_b38
SNP on Chromosome 7 (Genotype Tissue Expression, rs150745041)
Genes: PALS2

## chr4_55183258_T_C_b38
SNP on Chromosome 4 (Genotype Tissue Expression, rs13139198)
Genes: KDR

## chr7_977876_G_C_b38
SNP on Chromosome 7 (Genotype Tissue Expression, rs6962989)
Genes: COX19, ADAP1

## chr2_241168438_G_C_b38
SNP on Chromosome 2 (Genotype Tissue Expression, rs6721380)
Genes: STK39

## chr2_85312450_T_A_b38
SNP on Chromosome 2 (Genotype Tissue Expression, rs6547610)
Genes: TGOLN2

## chr7_35670232_C_T_b38
SNP on Chromosome 7 (Genotype Tissue Expression, rs3779234)
Genes: HERPUD2

## chr1_46815212_C_T_b38
SNP on Chromosome 1 (Genotype Tissue Expression, rs4646491)
Genes: CYP4B1, CYP4Z1

## chr18_46072575_A_C_b38
SNP on Chromosome 18 (Genotype Tissue Expression, rs35507656)
Genes: ATP5F1A

## chr7_71215053_T_C_b38
SNP on Chromosome 7 (Genotype Tissue Expression, rs17521285)
Genes: GALNTL6

